# PMC2889025__F1

Organism: Homo sapiens
Source: Harmonizome dataset PFOCR Pathway Figure Associations 2024
Set type: pathway
Association: protein-pathway associations extracted from figures in published literature
Measurement: association by literature curation

Response of p53 to DSBs generated by ionizing radiation (Pathway Figure Optical Character Recognition, )

Genes (7):
CDC45, CDC25A, CDK2, BAX, MDM2, ATR, ATM

Study: PMC2889025
Link: https://pfocr.wikipathways.org/figures/PMC2889025__F1.html
